Gene list: PMC10905161__F2
Species: Homo sapiens
Database: Harmonizome dataset PFOCR Pathway Figure Associations 2024
Description: Nrf2/Keap1 signaling pathway (Pathway Figure Optical Character Recognition, )
Study: PMC10905161
Link: https://pfocr.wikipathways.org/figures/PMC10905161__F2.html
Set type: pathway
Association: protein-pathway associations extracted from figures in published literature
Measurement: association by literature curation

Genes (17):
- BACH1 (BTB domain and CNC homolog 1)
- CALCOCO2 (calcium binding and coiled-coil domain 2)
- CD36 (CD36 molecule (CD36 blood group))
- CUL3 (cullin 3)
- FAS (Fas cell surface death receptor)
- GCLC (glutamate-cysteine ligase catalytic subunit)
- GCLM (glutamate-cysteine ligase modifier subunit)
- HMOX1 (heme oxygenase 1)
- IDH1 (isocitrate dehydrogenase (NADP(+)) 1)
- KEAP1 (kelch like ECH associated protein 1)
- MARCO (macrophage receptor with collagenous structure)
- MTHFD2 (methylenetetrahydrofolate dehydrogenase (NADP+ dependent) 2, methenyltetrahydrofolate cyclohydrolase)
- NQO1 (NAD(P)H quinone dehydrogenase 1)
- PGD (phosphogluconate dehydrogenase)
- PPAT (phosphoribosyl pyrophosphate amidotransferase)
- RBX1 (ring-box 1)
- ULK1 (unc-51 like autophagy activating kinase 1)
